GO term: positive regulation of sodium ion import across plasma membrane
Species: Rattus norvegicus
Database: Gene Ontology annotations
Description: Any process that activates or increases the frequency, rate or extent of sodium ion import across the plasma membrane.
Identifier: GO:1903784
Synonyms: up regulation of sodium ion import across plasma membrane; up-regulation of sodium ion import across plasma membrane; upregulation of sodium ion import across plasma membrane
Parent terms: is a positive regulation of sodium ion transmembrane transport; is a regulation of sodium ion import across plasma membrane
Regulates: positively regulates sodium ion import across plasma membrane
Aspect: biological process
Evidence codes: IMP mutant phenotype

Genes annotated directly (2):
- Stk39 (serine threonine kinase 39): involved in, IMP (has input Slc12a2) PMID:12740379
- Ank3 (ankyrin 3): involved in, IMP PMID:21617128
